microRNA set: tRNA (cytosine) methyltransferase activity (GO:0016427)
Species: Mus musculus
Database: miEAA, GO Annotations indirect mature

microRNAs (16):
mmu-miR-1199-5p mmu-miR-129-1-3p mmu-miR-129-2-3p mmu-miR-129-5p mmu-miR-149-5p mmu-miR-1896 mmu-miR-2136 mmu-miR-291a-5p mmu-miR-291b-5p mmu-miR-3064-5p mmu-miR-3085-3p mmu-miR-3087-3p mmu-miR-3110-5p mmu-miR-3470a mmu-miR-3470b mmu-miR-5125
